Organism: Homo sapiens
Source: miEAA, miRBase Seed family mature

microRNAs (1):
hsa-miR-6509-5p

microRNA set: UUAGGUA
